Organism: Homo sapiens
Source: Harmonizome
curated annotations of genes with biological processes

## negative regulation of the force of heart contraction
Any process that decreases the force of heart muscle contraction. (Gene Ontology, GO_0098736)
Genes: ATP2B4

## negative regulation of membrane protein ectodomain proteolysis
Any process that stops, prevents, or reduces the frequency, rate or extent of membrane protein ectodomain proteolysis. (Gene Ontology, GO_0051045)
Genes: IL10, PTPN3, TIMP1, TIMP2, TIMP3, TIMP4

## positive regulation of metanephric mesenchymal cell migration
Any process that activates or increases the frequency, rate or extent of metanephric mesenchymal cell migration. (Gene Ontology, GO_2000591)
Genes: PDGFA, PDGFB, PDGFRB

## positive regulation of interleukin-3 production
Any process that activates or increases the frequency, rate, or extent of interleukin-3 production. (Gene Ontology, GO_0032752)
Genes: FCER1A, SYK

## positive regulation of wnt signaling pathway by bmp signaling pathway
A series of molecular signals generated as a consequence of any member of the BMP (bone morphogenetic protein) family binding to a cell surface receptor that results in an increase in the rate, frequency or extent of a Wnt signaling pathway. (Gene Ontology, GO_0060804)
Genes: BMP2

## steroid hormone receptor complex assembly
The aggregation, arrangement and bonding together of a set of components to form a steroid hormone receptor complex, an intracellular receptor that binds steroid hormones. The complex is often a dimer, and forms after the steroid has bound the receptor. (Gene Ontology, GO_0006463)
Genes: FKBP4

## negative regulation of translational initiation in response to stress
Any process that stops, prevents or reduces the rate of translation initiation as a result of a stimulus indicating the organism is under stress. (Gene Ontology, GO_0032057)
Genes: EIF2AK3, EIF2B1, EIF2B3, EIF2B4, EIF2B5

## regulation of positive thymic t cell selection
Any process that modulates the frequency, rate or extent of positive thymic T cell selection. (Gene Ontology, GO_1902232)
Genes: PTPN2

## negative regulation of double-strand break repair via homologous recombination
Any process that stops, prevents, or reduces the frequency, rate or extent of double-strand break repair via homologous recombination. (Gene Ontology, GO_2000042)
Genes: PARPBP, POLQ

## canonical wnt signaling pathway involved in negative regulation of apoptotic process
The series of molecular signals initiated by binding of a Wnt protein to a frizzled family receptor on the surface of the target cell, followed by propagation of the signal via beta-catenin, and ending with a change in transcription of target genes involved in the negative regulation of apoptotic process. (Gene Ontology, GO_0044336)
Genes: APC, CTNNB1, MITF, TCF7, WNT1

## protection from natural killer cell mediated cytotoxicity
The process of protecting a cell from natural killer cell mediated cytotoxicity. (Gene Ontology, GO_0042270)
Genes: HLA-E, SERPINB4, SERPINB9

## positive regulation of er-associated ubiquitin-dependent protein catabolic process
Any process that activates or increases the frequency, rate or extent of ER-associated ubiquitin-dependent protein catabolic process. (Gene Ontology, GO_1903071)
Genes: HERPUD1

## positive regulation of glomerular mesangial cell proliferation
Any process that increases the frequency, rate or extent of glomerular mesangial cell proliferation. (Gene Ontology, GO_0072126)
Genes: EGR1, PDGFB, SERPINB7

## positive regulation of unsaturated fatty acid biosynthetic process
Any process that activates or increases the frequency, rate or extent of unsaturated fatty acid biosynthetic process. (Gene Ontology, GO_2001280)
Genes: ANXA1, AVP, AVPR1A, MAPK9, PTGS2

## establishment of planar polarity involved in neural tube closure
Coordinated organization of groups of cells in the plane of an epithelium that contributes to the closure of the neural tube. (Gene Ontology, GO_0090177)
Genes: CTHRC1, VANGL2

## positive regulation of protein kinase c activity
Any process that activates or increases the frequency, rate or extent of protein kinase C activity. (Gene Ontology, GO_1900020)
Genes: AGT, CEMIP, WNT5A

## induction by symbiont of host defense response
The activation by an organism of the defense response of the host organism. The host is defined as the larger of the organisms involved in a symbiotic interaction. (Gene Ontology, GO_0044416)
Genes: SLC25A6, TGFB1

## regulation of androgen receptor activity
Any process that modulates the frequency, rate or extent of androgen receptor activity. (Gene Ontology, GO_2000823)
Genes: FOXH1, HEYL, PARK7

## membrane depolarization during av node cell action potential
The process in which AV node cardiac muscle cell membrane potential changes in the depolarizing direction from the negative resting potential towards the positive membrane potential that will be the peak of the action potential. (Gene Ontology, GO_0086045)
Genes: SCN5A

## positive regulation of glucocorticoid receptor signaling pathway
Any process that activates or increases the frequency, rate or extent of glucocorticoid receptor signaling pathway. (Gene Ontology, GO_2000324)
Genes: LMO3

## positive regulation of cell communication by electrical coupling
Any process that increases the frequency, rate or extent of cell communication via electrical coupling. Cell communication via electrical coupling is the process that mediates signaling interactions between one cell and another cell by transfer of current between their adjacent cytoplasms via intercellular protein channels. (Gene Ontology, GO_0010650)
Genes: ANK3, TRDN

## negative regulation of calcidiol 1-monooxygenase activity
Any process that decreases the rate, frequency or extent of calcidiol 1-monooxygenase activity. Calcidiol 1-monooxygenase activity is the catalysis of the reaction: calcidiol + NADPH + H+ + O2 = calcitriol + NADP+ + H2O. (Gene Ontology, GO_0010956)
Genes: CYP27B1, GFI1, NFKB1

## negative regulation of nk t cell activation
Any process that stops, prevents, or reduces the frequency, rate or extent of natural killer T cell activation. (Gene Ontology, GO_0051134)
Genes: CD300A

## ribosomal large subunit export from nucleus
The directed movement of a ribosomal large subunit from the nucleus into the cytoplasm. (Gene Ontology, GO_0000055)
Genes: NMD3, RAN, SDAD1, XPO1

## negative regulation of cellular organohalogen metabolic process
Any process that decreases the rate, frequency or extent of the chemical reactions and pathways involving organohalogen compounds, as carried out by individual cells. (Gene Ontology, GO_0090349)
Genes: CYP2D6

## dehydroascorbic acid transport
The directed movement of dehydroascorbate into, out of or within a cell, or between cells, by means of some agent such as a transporter or pore. Dehydroascorbate, 5-(1,2-dihydroxyethyl)furan-2,3,4(5H)-trione, is an oxidized form of vitamin C. (Gene Ontology, GO_0070837)
Genes: SLC23A1, SLC2A1, SLC2A2

## protein localization to endoplasmic reticulum tubular network
A process in which a protein is transported to, or maintained in, a location within an endoplasmic reticulum tubular network. (Gene Ontology, GO_1903420)
Genes: GBF1

## regulation of branching involved in salivary gland morphogenesis by mesenchymal-epithelial signaling
Any process that modulates the rate, frequency, or extent of branching involved in salivary gland morphogenesis as a result of signals being generated by the mesenchyme and received and interpreted by the salivary gland epithelium. (Gene Ontology, GO_0060665)
Genes: FGF10, FGF7, FGFR1, HGF, MET

## negative regulation of formation of translation preinitiation complex
Any process that stops, prevents or reduces the frequency, rate or extent of formation of translation preinitiation complex. (Gene Ontology, GO_1901194)
Genes: RPL13A

## regulation of lateral mesodermal cell fate specification
Any process that modulates the frequency, rate or extent of lateral mesoderm cell fate specification. (Gene Ontology, GO_0048378)
Genes: BMPR1A, FGFR1


Collection: GO Biological Process Annotations
